Organism: Schizosaccharomyces pombe
Source: Gene Ontology annotations
Aspect: molecular function
Evidence codes: IBA biological aspect of ancestor; IEA electronic annotation

Genes annotated directly (1):
- hem4: enables, IEA; IBA

GO term: uroporphyrinogen-III synthase activity
Catalysis of the reaction: hydroxymethylbilane = H2O + uroporphyrinogen III.
Identifier: GO:0004852
Parent terms: is a hydro-lyase activity
